# positive regulation of bile acid secretion

Organism: Gallus gallus
Source: Gene Ontology annotations
Aspect: biological process
Evidence codes: IEA electronic annotation

Any process that activates or increases the frequency, rate or extent of the controlled release of bile acid from a cell or a tissue.

Genes annotated directly (1):
- ABCB11 (ATP binding cassette subfamily B member 11): involved in, IEA

Identifier: GO:0120189
Parent terms: is a positive regulation of organic acid transport; is a positive regulation of secretion; is a regulation of bile acid secretion
Regulates: positively regulates bile acid secretion
